Organism: Homo sapiens
Source: Gene Ontology annotations
Aspect: biological process
Evidence codes: IEA electronic annotation

Genes annotated directly (2):
- CYP1A1 (cytochrome P450 family 1 subfamily A member 1): involved in, IEA
- SRD5A2 (steroid 5 alpha-reductase 2): involved in, IEA

GO term: dibenzo-p-dioxin metabolic process
The chemical reactions and pathways involving dibenzo-p-dioxin, a substance composed of two benzene rings linked by two ether bonds. Dibenzo-p-dioxins are generated as by-products in the manufacturing of herbicides, insecticides, fungicides, paper pulp bleaching, and in incineration, and can accumulate in milk and throughout the food chain, creating significant health concern.
Identifier: GO:0018894
Synonyms: dibenzo-p-dioxin metabolism; oxanthrene metabolic process; oxanthrene metabolism; phenodioxin metabolic process; phenodioxin metabolism
Parent terms: is a small molecule metabolic process
Child terms with annotated genes: dibenzo-p-dioxin catabolic process (1)
